Organism: Rattus norvegicus
Source: Alliance of Genome Resources disease annotations
Evidence codes: IEA electronic annotation

Associated genes (1):
- Kcnj11 (potassium inwardly-rectifying channel, subfamily J, member 11): implicated via orthology, IEA based on KCNJ11 (Hsa)

Disease: maturity-onset diabetes of the young type 13
A maturity-onset diabetes of the young that has material basis in heterozygous mutation in the KCNJ11 gene on chromosome 11p15.
Identifier: DOID:0111110
Synonyms: MODY13; MODY type 13
Parent terms: is a maturity-onset diabetes of the young
